male germ cell proliferation
Rattus norvegicus, Gene Ontology annotations

The multiplication or reproduction of male germ cells, resulting in the expansion of a cell population.

Identifier: GO:0002176
Parent terms: is a germ cell proliferation
Aspect: biological process
Evidence codes: IEA electronic annotation; ISO sequence orthology

Genes annotated directly (3):
- Dmrt1 (doublesex and mab-3 related transcription factor 1): involved in, IEA; ISO
- Eif2s2 (eukaryotic translation initiation factor 2 subunit beta): acts upstream of or within, ISO
- Spink2 (serine peptidase inhibitor, Kazal type 2): acts upstream of or within, ISO
